smooth endoplasmic reticulum calcium ion homeostasis
Canis lupus familiaris, Gene Ontology annotations

Any process involved in the maintenance of an internal steady state of calcium ions within the smooth endoplasmic reticulum of a cell or between the smooth endoplasmic reticulum and its surroundings.

Identifier: GO:0051563
Synonyms: calcium ion homeostasis in smooth endoplasmic reticulum; calcium ion homeostasis in smooth ER; regulation of calcium ion concentration in smooth endoplasmic reticulum; regulation of calcium ion concentration in smooth ER; regulation of smooth endoplasmic reticulum calcium ion concentration; regulation of smooth ER calcium ion concentration
Parent terms: is a endoplasmic reticulum calcium ion homeostasis
Aspect: biological process
Evidence codes: IEA electronic annotation

Genes annotated directly (1):
- DMTN (dematin actin binding protein): involved in, IEA
